# Galnt13

Organism: Mus musculus
Source: miEAA, miRTarBase mature

microRNAs (7):
mmu-miR-669c-5p, mmu-miR-298-5p, mmu-miR-343, mmu-miR-669o-5p, mmu-miR-692, mmu-miR-3473c, mmu-miR-136-5p
